small RNA somatic expression variant
Caenorhabditis elegans, WormBase phenotype annotations

Animals exhibit variations from controls in the expression, biogenesis, processing, or stability of any class of small RNA species in somatic cells. Small RNAs include microRNAs (miRNAs), tiny noncoding RNAs (tncRNAs), cluster of small X-chromosome derived RNAs (X cluster), and endogenous short interfering RNA (endo-siRNAs).

Identifier: WBPhenotype:0002147
Parent terms: is a RNA expression variant

Genes whose perturbation gives this phenotype (5):
- eri-3 (Reverse transcriptase domain-containing protein): (allele) WBPaper00027057
- eri-5 (Protein kinase domain-containing protein;Tudor domain-containing protein): (allele) WBPaper00027057
- rrf-3 (RNA-directed RNA polymerase): (allele) WBPaper00027057
- dcr-1 (Death-promoting deoxyribonuclease): (allele) WBPaper00027057
- drh-3 (Helicase ATP-binding domain-containing protein): (allele) WBPaper00027057
